MutSalpha complex
Aspergillus nidulans FGSC A4, Gene Ontology annotations

A heterodimer involved in the recognition and repair of base-base and small insertion/deletion mismatches. In human the complex consists of two subunits, MSH2 and MSH6.

Identifier: GO:0032301
Synonyms: MSH2/MSH6 complex
Parent terms: is a mismatch repair complex; is a nuclear protein-containing complex
Aspect: cellular component
Evidence codes: IBA biological aspect of ancestor; IEA electronic annotation

Genes annotated directly (2):
- ANIA_01708 (mismatch repair ATPase MSH6): part of, IBA; IEA
- ANIA_10621 (mismatch repair ATPase MSH2): part of, IBA
